Disease: rhizomelic chondrodysplasia punctata type 2
Species: Danio rerio
Database: Alliance of Genome Resources disease annotations
Description: A rhizomelic chondrodysplasia punctata that has material basis in autosomal recessive inheritance of homozygous or compound heterozygous mutation in the GNPAT gene on chromosome 1q42.2.
Identifier: DOID:0110852
Synonyms: Chondrodysplasia punctata, rhizomelic, due to DHAPAT deficiency; Chondrodysplasia Punctata, Rhizomelic, Due To Dihydroxyacetonephosphate Acyltransferase Deficiency; DHAPAT deficiency; Dihydroxyacetonephosphate acyltransferase deficiency; Glyceronephosphate acyltransferase deficiency; Glyceronephosphate O-Acyltransferase Deficiency
Parent terms: is a rhizomelic chondrodysplasia punctata
Evidence codes: IEA electronic annotation

Associated genes (2):
- gnpat (glyceronephosphate O-acyltransferase): implicated via orthology, IEA based on GNPAT (Hsa), Gnpat (Mmu)
- gnpat2 (glyceronephosphate O-acyltransferase 2): implicated via orthology, IEA based on GNPAT (Hsa), Gnpat (Mmu)
